Organism: Rattus norvegicus
Source: miEAA, GO Annotations indirect mature

microRNAs (5):
rno-miR-34a-5p, rno-miR-1-3p, rno-miR-29a-3p, rno-miR-16-5p, rno-miR-15b-5p

microRNA set: calcium ion transport into cytosol (GO:0060402)
